Organism: Homo sapiens
Source: Enrichr library Enrichr Users Contributed Lists 2020
Set type: gene lists contributed by users
Resource: https://maayanlab.cloud/Enrichr

Genes (25):
FXYD4, ASIC5, CALHM5, CALHM2, TMC3, CALHM4, TMEM63A, GPHRB, TTYH2, GLRA4, TMEM63B, CACNG6, GPHRA, CACNG8, TMEM63C, CALHM3, KCNK7, CALHM6, PKDREJ, TMC5, TMC7, CACNG5, CLCA3P, CACNG7, TMC4

Gene set: Illuminating the Druggable Genome (IDG) Pharos Dark Ion Channels Genes (26 genes, 4/29/20)
